# Aromatase Deficiency

Organism: Mus musculus
Source: SMPDB, Enrichment Map gene sets
Note: members projected from human orthologs

Genes (10):
Hsd17b3, Ugt2b38, Akr1d1, Cyp17a1, Sult1e1, Hsd17b1, Hsd3b6, Srd5a1, Cyp19a1, Sult2b1

Identifier: SMP0000565
